# brainstem

Organism: Homo sapiens
Source: Harmonizome dataset GeneRIF Biological Term Annotations
Set type: biological term
Association: gene-biological term associations from literature-supported statements describing functions of genes
Measurement: association by literature curation

Genes (65):
AGTR1, ALK, AMPD2, AMPH, APOD, APOE, APP, AQP4, ATOH1, BDNF, BRAF, CACNA1C, CALCA, CASP3, CASP6, CDH1, CDH2, CRCP, CTNNB1, DARS2, EARS2, EPO, EPOR, FEV, FRMD7,
GJD2, GRN, GTPBP3, H3-3A, H3C2, HBA1, HLA-DRB1, HOXA1, HTR1A, IL13RA2, IL1B, IL2, LRRK2, MAOA, MAPT, MIR106B, MIR20A, MYC, NDUFAF2, NDUFV1, PHOX2B, PNOC, POMC, PPM1D, PTCH1,
PTPRN2, RLN3, ROBO3, SLC6A4, SLC9A3, SNCA, SOD1, TAC1, TAC3, TACR1, TARDBP, TMED10, TUBA1A, TUBB2B, WNT2
